Organism: Homo sapiens
Source: Harmonizome
Sets of proteins targeted by drugs by data aggregation

CYP1A2 (ALTRETAMINE)
CD19 (AUTOLOGOUS CD19CAR-CD28-CD137/CD27/CD3ZETA-ICASP9-EXPRESSING T-LYMPHOCYTES)
MAPT (STAUROSPORINE AGLYCON)
GLP2R (GLP-2 ANALOGUE 10)
CYP2C9, CYP2C19, CYP2D6 ((S)-AMPA)
UTS2R ([125I]N-BIOTIN-[AHX0, BPA3]U-II (HUMAN))
HRH1 (2-(3-CHLOROPHENYL)HISTAMINE)
TAS2R46, GLRA3, GLRB, GLRA2, TAS2R14, GLRA1 (PICROTOXININ; A furopyran that has formula C15H16O6. (Chemical Entities of Biological Interest Ontology, CHEBI_8206))
FGFR4 (FGFR INHIBITOR ASP5878)
CRTAP (NCX-1000)
PTGS1, PTGS2 (COMPOUND 12A [PMID: 29031075])
PGR (ULIPRISTAL ACETATE; A 20-oxo steroid obtained by acetylation of the 17-hydroxy group of (11beta,17alpha)-17-acetyl-11-[4-(dimethylamino)phenyl]-3-oxoestra-4,9-dien-17-ol (ulipristal). A selective progesterone receptor modulator, which is employed as an emergency contraceptive. (Chemical Entities of Biological Interest Ontology, CHEBI_71025))
DRD5 (BETA-ERGOCRIPTINE)
TARDBP, RECQL, HPGD, IDH1 (REV-5901)
CCR2, CCR5 (TAK-779)
GCGR (GLUCAGON HYDROCHLORIDE)
TGFBR2, TGFBR1, MAP3K20 (COMPOUND 15B [PMID: 16539403])
RXRA (DEMETON S)
NFE2L2, EHMT2 (2-[(FORMYL-HYDROXY-AMINO)-METHYL]-HEPTANOIC ACID [1-(2-HYDROXYMETHYL-PYRROLIDINE-1-CARBONYL)-2-METHYL-PROPYL]-AMIDE)
XIAP (SMAC MIMETIC GDC-0917)
LIPE (BENZYL BENZOATE; A benzoate ester obtained by the formal condensation of benzoic acid with benzyl alcohol. It has been isolated from the plant species of the genus Polyalthia. (Chemical Entities of Biological Interest Ontology, CHEBI_41237))
CYP3A4 (4'-HYDROXY-FLAVANONE)
HTR2B, HTR2C, HTR2A (EGIS-7625)
FLT3 (COMPOUND 34F [PMID: 37535845])
NR3C1 (DEXAMETHASONE SODIUM PHOSPHATE)
SMN2, SMN1, NPC1, RAB9A (2-(PHENOXYMETHYL)BENZOTHIAZOLE)
GSK3B, NR1H4 (BETA SITOSTEROL)
CTSA (COMPOUND 8A [PMID: 22861813])
CMKLR2, CMKLR1 (CHEMERIN C-TERMINAL PEPTIDE)
SLC6A3, SLC6A2 (DIETHYLPROPION HYDROCHLORIDE)

Collection: DGIdb Drug Targets 2026
